IRF4 (interferon regulatory factor 4)
Homo sapiens, ChEA3 tissue library, circulatory

Content: genes co-expressed with the factor in samples of this tissue

Co-expressed genes (300):
CLEC17A, TESPA1, SLA, CD22, MUC21, RYR1, FAM177B, POM121L7P, PRKCB, FCN1, AL596220.1, NPM1P17, HRG, CYTH4, RP3-453I5.2, TMEM78, CNNM1, IQGAP2, NCF1, IL21R, RP11-548H18.2, REXO1L1P, GUSBP2, ARHGAP30, ARAP2,
AC017081.1, AC017081.3, SEMA4D, LST1, CD5, LILRB2, GFRAL, SIDT1, AKNA, CD6, TBC1D10C, RPL21P123, CLEC2D, PTPRC, MARCO, IRAG2, GRM7, BIN2, GLCCI1, GRAP2, ANKRD12, BCAS1, FGD3, F5, RASSF5,
BCL2, IL7R, LAIR1, CATIP, ITK, BLNK, TMC8, NBPF25P, SEPTIN7P2, RNF125, CYCSP23, ZNF831, P2RY8, PTH2R, SASH3, TASL, TENT5C, GCC2, CORO1A, RP11-347C12.1, KLKP1, SP140, CCR7, CCL22, SEPTIN1,
RP11-144O23.22, SPMIP5, HMGB1P17, SLAMF6, SYK, RUNX3, PDE3B, MS4A7, RGS22, CD300A, ARHGAP9, LAX1, NCKAP1L, KARS1P3, APBB1IP, BOD1L1, NFAM1, CD28, OR4A14P, CTNNA2, ZNF19, AOAH, VWA3B, HAUS3, DNM1P46,
UGT2A1, CD84, YAF2, STAT4, PTPN2, EVI2A, SPATA31A7, ANKRD44, FUT2, SKINT1L, HLA-F, HMGB3P11, IL10RA, KMT2E, LCP1, RP11-44D5.1, PARVG, RBM47, SAMSN1, GFI1B, ADGRG2, HCK, ARRDC5, DOCK8, RILPL2,
RP11-339A11.1, NBPF9, RPS15AP16, SNTN, SEMA4A, CFAP74, CLEC5A, STAP1, LILRB1, ZAP70, BCL11B, ICOS, CD247, MYO1G, AP006285.1, AP006285.2, CTC-209L16.1, SLC19A3, NBPF19, NWD2, LPO, CLEC2B, TARM1, FCMR, C3AR1,
RP11-507M3.1, RP11-775J23.2, SYTL1, KRT18P6, CTD-3193K9.1, GHR, ASIC4, PSTPIP1, SPOCK2, GRIN2B, GOLGA6L22, FPR1, AUTS2, APOBR, IL12RB1, MS4A1, AC008565.1, WIPF1, OR7E94P, LINC01347, TOX3, TMPRSS4, HSPE1P26, AC145141.1, IRF8,
NBPF13P, GTSF1, CD96, HERC2P8, RP11-153I24.5, PIK3R5, CCNL1, GABRB3, HERC2P5, WDR87, FCGR3A, ANTXRLP1, PPIG, PAG1, TRAJ12, SLC2A14, ITGB2, CREM, MTCYBP11, RNF138P1, FPR3, SETD2, TMEM176A, TRBV19, P2RY10,
SH2D2A, GABRA1, IGKV1-33, KRT26, SPN, RP11-447H19.4, TPRG1, ERICH1, IGKV6-21, BANK1, SCML4, SLCO1A2, SIGLEC10, ACVR1C, HLA-DQB1, NBPF2P, POU2AF1, SCIMP, RP11-844G16.1, PDP2, CSPP1, RPL34P3, BORCS8, ZEB2P1, MRPS17P1,
VAV1, FHIT, PIWIL1, SERPINA1, TRAF3IP3, RP11-346C16.1, KCNJ6, IGHJ6, TRAJ45, C9orf152, CEP83, PPIAL4G, IKZF3, NWD1, FAR2P3, FAM30C, AP001052.1, CXCL13, CYTH1, SLC9A4, TRAJ39, AL645728.1, RPL31P54, IGKV2-30, TRIM15,
IGHJ3P, CTB-2L9.1, IGLV6-57, ADGRF2P, SLC68A2P, FYB1, IGHVII-44-3, WFDC8, STMND1, RPL32P28, IGHD, WNT9B, RPL37P6, CD300E, ARHGAP15, AC004813.1, ZNF585A, HSH2D, TRBJ1-3, IGHV3-53, CFAP70, IGHV3-73, TRIM71, ZNF571, NIBAN3,
GJB2, ABHD13, TCF7, LSMEM1, CCL21, KCNK6, GZMK, IGKJ5, RPS27P14, TNFRSF13B, IL16, TBC1D15, NBPF17P, TRAJ19, NUPR1, LILRB4, IGKJ4, RP11-20O24.1, PARP11, MROH7, DTHD1, RP11-332E4.1, HLA-V, RP11-351E7.2, GABRA2
